# Hypertension, Malignant

Organism: Homo sapiens
Source: Comparative Toxicogenomics Database

Marker or mechanism genes (4):
- CYP17A1 (cytochrome P450 family 17 subfamily A member 1): PMID 3142437
- REN (renin): PMID 2493837
- REN2: PMID 27428043
- AGT (angiotensinogen): PMID 2493837, 27428043

Identifier: MESH:D006974
